microRNA set: RP1-266L20.2
Species: Homo sapiens
Database: miEAA, NPInter mature

microRNAs (1):
hsa-miR-106a-3p
